PMC10313304__F9
Homo sapiens, Harmonizome dataset PFOCR Pathway Figure Associations 2024

Exploring the active ingredients and mechanism of Shenzhi Tongxin capsule against microvascular angina based on network pharmacology and molecular docking (Pathway Figure Optical Character Recognition, )

Study: PMC10313304
Link: https://pfocr.wikipathways.org/figures/PMC10313304__F9.html
Set type: pathway
Association: protein-pathway associations extracted from figures in published literature
Measurement: association by literature curation

Genes (17):
- CD14 (CD14 molecule)
- DAXX (death domain associated protein)
- ELK1 (ETS transcription factor ELK1)
- FAS (Fas cell surface death receptor)
- FLNA (filamin A)
- FRK (fyn related Src family tyrosine kinase)
- JUND (JunD proto-oncogene, AP-1 transcription factor subunit)
- MAX (MYC associated transcriptional regulator X)
- MEF2C (myocyte enhancer factor 2C)
- MPL (MPL proto-oncogene, thrombopoietin receptor)
- NLK (nemo like kinase)
- RAF1 (Raf-1 proto-oncogene, serine/threonine kinase)
- SRF (serum response factor)
- TAB2 (TGF-beta activated kinase 1 (MAP3K7) binding protein 2)
- TNF (tumor necrosis factor)
- TRADD (TNFRSF1A associated via death domain)
- TRAF2 (TNF receptor associated factor 2)
